# ZBED4 (zinc finger BED-type containing 4)

Organism: Homo sapiens
Source: ChEA3 tissue library, brain
Content: genes co-expressed with the factor in samples of this tissue

Co-expressed genes (300):
CD24 MEX3A TUBB YBX1 ILF3 NES VANGL2 NONO TCF3 SMARCC1 SMARCA4 ODC1 IGF2BP1 MEX3B CHD4 JPT1 MARCKSL1 HDAC2 ACTG1 GPC2 TUBB2B HNRNPA1 MSI1 PGD ZNF462
H3-3A MACROH2A2 PTBP1 TEAD2 LMNB1 TSPAN18 EIF4A1 RCC2 MIDN SERBP1 SDK1 HMGN1 DPYSL5 PHF21B AUTS2 DBN1 SQLE MID1 NREP KDM1A MN1 TMPO ZNF618 HNRNPA2B1 NSD2
RPL4 PAK2 LMNB2 JPT2 CHD7 KHDRBS1 DCC EPHB2 SFPQ AFDN RPL18A PABPC1 FNBP1L IGFBPL1 TRIM71 EFNA2 EEF1A1 IGSF3 DHX9 PATZ1 HNRNPC GOLGA2P7 EIF3L NOTCH3 PCDHB2
DDAH2 HNRNPU ACVR2B IGF2BP2 RPS27 CBX2 CD276 FGFBP3 RAI14 TUBB3 MKI67 DPYSL4 EIF3F GREB1L ARID1A PARP1 KDM5B NXN HNRNPR DRAXIN CSNK1E TTC28 HMGB3 RPLP0 TRIM24
APEX1 SUMO2 PCDH18 RBMX DCAF7 TBC1D16 ZFTA RPS3 DCHS1 SMARCD1 GREB1 ACLY CTBP2 IGDCC3 POU3F2 PRMT1 CRACD EBF3 RCOR2 RPS17 PLPPR3 HNRNPAB NUCLEOLIN GLI3 RPS13
CRMP1 MDK MYCN TRIM28 BOC MACROH2A1 DTX4 CRABP1 ISYNA1 HNRNPD PBRM1 DOT1L RACK1 XPO5 CBX1 GLI2 BAZ2A NAP1L1 RPL11 ADAMTS7 RALY SRSF9 TUBA1A EIF3A LAMA1
SOX2 IGFBP2 PLEKHG2 NT5DC2 HNRNPA3 RPL5 RPL30 RPL12 OR11M1P RBM8A FADS1 VCAN H2AX DPYSL3 SRSF1 ZNF608 RPS23 RPL19 PRKDC SSRP1 HSPD1 NR2F1 RBM3 NKAIN1 RPL10A
LAPTM4B HNRNPUL1 SBK1 GPR161 KLHL23 SLC25A6 NR2F2 RPL24 RPS20 RPL14 RPS24 RPS26 CARHSP1 FANCE RPL10 FDFT1 TRAF4 PIK3R3 EPB41 RBM15B FUS SRSF7 PXDN NUP62 PHB2
RPL7A RPL29 FOXP4 RPS25 HMGA2 RAN ATP6V1G1 FSCN1 RPL6 HMGCR LIN28B SETBP1 HNRNPM VEZF1 UBE2E3 RPS15A RPL35A EIF3H GMIP SEMA5B KDM6B RPSA SPSB4 GATAD2A HCFC1
HNRNPDL HNRNPH3 ST8SIA2 FUBP1 KHSRP HMGA1 SLC39A6 PTK7 XRCC5 P2RX3 COTL1 HNRNPK CBX3 DACH1 TGIF2 LSM14A HES4 RPS11 EEF1B2 NKX1-1 LIMD2 TMEM97 RPL27 YAP1 CENPV
SDK2 BACH2 SEPHS1 UBTD2 STX2 IPO5 HNRNPA0 IGF2BP3 SNRPB MAP6 PCGF2 ANP32A MED15P8 MEIS2 KIF26A MAGED4B ASXL1 NOP53 FBN3 CYTH2 EFNB1 CSNK2A1 RPL36 PCBP2 NRAS
BTF3 RGMB AMER1 BAGE5 JUP NHLH1 PRKX RPS8 RTRAF AFAP1 SOX12 TNPO1 ABL1 TMSB15A GSTA4 SFRP1 MAPRE1 EZH2 UHRF1 EIF4A3 SERINC2 RPL17 FAT4 NEUROD4 UBE2R2
